Organism: Caenorhabditis elegans
Source: WormEnrichr library Anatomic Associations WormBase 2018
Set type: genes associated with an anatomical structure

Genes (16):
- chs-2 (Chitin synthase chs-2;chitin synthase)
- cyp-33E2 (CYtochrome P450 family)
- nhr-63 (Nuclear Hormone Receptor family)
- mrpl-44 (Large ribosomal subunit protein mL44)
- F08B12.4 (uncharacterized protein)
- nasp-1 (Protein NASP homolog 1)
- snpc-1.3 (SNAPc (Small Nuclear RNA Activating Complex) homolog)
- pha-2 (Homeobox protein HEX homolog pha-2)
- ncx-8 (Sodium/calcium exchanger membrane region domain-containing protein)
- ent-2 (Equilibrative nucleoside transporter 3)
- grd-13 (GRounDhog (hedgehog-like family))
- F44A2.5 (MIF4G domain-containing protein)
- ent-1 (Equilibrative nucleoside transporter 3)
- glt-4 (Amino acid transporter;Putative sodium-dependent excitatory amino acid transporter glt-4)
- gon-14 (HAT C-terminal dimerization domain-containing protein)
- ncx-2 (Calx-beta domain-containing protein;Sodium/calcium exchanger membrane region domain-containing protein)

Gene set: metacorpus(WBbt:0003711)
